response to pH (GO:0009268)
Mus musculus, miEAA, GO Annotations indirect mature

microRNAs (14):
- mmu-miR-222-3p
- mmu-miR-206-3p
- mmu-miR-19a-3p
- mmu-miR-129-5p
- mmu-miR-7b-5p
- mmu-miR-26a-5p
- mmu-miR-181a-5p
- mmu-miR-19b-3p
- mmu-miR-541-5p
- mmu-miR-875-3p
- mmu-miR-425-5p
- mmu-miR-340-5p
- mmu-miR-1a-3p
- mmu-miR-324-3p
